Organism: Mus musculus
Source: miEAA, GO Annotations indirect mature

microRNAs (8):
mmu-miR-1894-5p, mmu-miR-34b-3p, mmu-miR-125b-1-3p, mmu-miR-3473c, mmu-miR-760-5p, mmu-miR-3971, mmu-miR-326-3p, mmu-miR-330-5p

microRNA set: atrioventricular node cell fate commitment (GO:0060929)
